Organism: Homo sapiens
Source: KEA3, ARCHS4.coexp library
Content: genes co-expressed with the kinase across public RNA-seq samples

Co-expressed genes (300):
ABRA, ACAP1, ACTA1, ACTN2, ACTN3, ADSS1, AGL, AKNA, AMPD1, ANKRD2, ANKRD23, APOBEC2, ARHGAP15, ARHGAP25, ARHGAP30, ARHGAP45, ARHGAP9, ARHGDIB, ARHGEF1, ARHGEF3, ARHGEF6, ART1, ASB10, ASB11, ASB2,
ATP2A1, B2M, BIN1, BIN2, BTN3A1, CA3, CACNA1S, CACNG1, CALML6, CARD8, CASP8, CASQ1, CAVIN4, CCDC69, CCDC88C, CCL5, CCND3, CD2, CD247, CD28, CD3D, CD3E, CD3G, CD5, CD52,
CD53, CD6, CD7, CD8A, CD96, CDC42SE2, CKM, CKMT2, CLCN1, CLEC2D, CMYA5, COQ8A, CORO1A, CORO6, COX6A2, COX7A1, CSRP3, CST7, CTSW, CYTH1, CYTIP, DAZAP2, DCAF6, DHRS7C, DOCK8,
DOK2, DUSP13B, DUSP29, ENO3, ETS1, FAM78A, FBP2, FBXO40, FCMR, FERMT3, FGD3, FHL1, FHL3, FITM1, FLI1, FXYD1, FXYD5, FYB1, FYCO1, GIMAP1, GIMAP1-GIMAP5, GIMAP2, GIMAP4, GIMAP5, GIMAP6,
GIMAP7, GMFG, GMPR, GPSM3, GRAP2, GVINP1, GZMM, HCLS1, HCST, HJV, HLA-E, ICAM3, IKZF1, IL16, IL27RA, IL2RG, IL32, IL7R, INPP5D, ITGA4, ITGAL, ITK, JPH1, JPH2, KBTBD12,
KBTBD13, KCNA3, KCNJ12, KLHL31, KLHL38, KLHL40, KLHL41, LAT, LCK, LCP1, LCP2, LDB3, LEF1, LIMD2, LIME1, LMOD2, LRRC14B, LRRC2, LRRC30, LRRC39, LSP1, MAP4K1, MAX, MB, MBNL1,
MFNG, MSS51, MUSTN1, MYADML2, MYBPC1, MYBPC2, MYF6, MYH1, MYH2, MYH7, MYL1, MYL11, MYL12A, MYL2, MYL3, MYLK2, MYO18B, MYO1G, MYOM1, MYOM2, MYOM3, MYOT, MYOZ1, MYOZ3, MYPN,
NEB, NKG7, NLRC3, NRAP, NT5C1A, OBSCN, P2RY8, PARP8, PBXIP1, PCED1B, PDLIM3, PEBP4, PERM1, PGAM2, PGM1, PIK3CD, PIK3IP1, PLPP7, PPP1R3A, PPP1R3C, PRF1, PRKAG3, PRKCH, PROB1, PSMB8,
PSMB9, PSME1, PTP4A3, PTPRC, PTPRCAP, PVRIG, PYGM, PYHIN1, RAB37, RAC2, RASA3, RASAL3, RASGRP1, RASGRP2, RASSF5, RBL2, RBM24, RBM38, RCSD1, RGS10, RHOH, RIPOR2, RNF166, RORA, RPL3L,
RTN2, RYR1, S1PR1, S1PR4, SCN4A, SELL, SELPLG, SEMA4D, SEMA6C, SEPTIN1, SEPTIN6, SGCA, SGCG, SH2D1A, SH2D2A, SH3BGR, SKAP1, SLA2, SLAMF6, SLN, SMCO1, SMPX, SMTNL1, SMTNL2, SMYD1,
SRL, STAC3, STAT5B, STK10, STK17B, STK4, STYXL2, SUN2, SVIL, SYPL2, TAGAP, TBC1D10C, TCAP, TCEA3, TCF7, TESPA1, THEMIS, TMC8, TMEM38A, TMEM52, TMOD4, TNNC1, TNNC2, TNNI1, TNNI2,
TNNT1, TNNT3, TPM3, TPST2, TRAC, TRAF3IP3, TRBC1, TRBC2, TRDN, TRIM54, TRIM63, TTN, TUBA8, TXLNB, TXNIP, UBASH3A, UCP3, UNC13D, UNC45B, USP13, VGLL2, WIPF1, XIRP2, ZAP70, ZFP36L2

Kinase: PRKCQ (protein kinase C theta)
